# WAY-346271

Organism: Homo sapiens
Source: Probes & Drugs

Targets (4):
- HSD17B10 (hydroxysteroid 17-beta dehydrogenase 10): biochemical pActivity 4.75
- KMT2A (lysine methyltransferase 2A): biochemical pActivity 4.5
- MAPT (microtubule associated protein tau): biochemical pActivity 4.68
- MEN1 (menin 1): biochemical pActivity 4.5
